# ZNF296 (zinc finger protein 296)

Organism: Homo sapiens
Source: ChEA3 tissue library, adipose
Content: genes co-expressed with the factor in samples of this tissue

Co-expressed genes (300):
ARHGDIA, PTBP1, KHSRP, SF3B4, PFN1, U2AF2, SF3A2, ADAT3, TUBB4B, EMD, TCF3, ACD, DRAP1, HOMER3, RAVER1, SLC17A9, PHLDA2, CARM1, CAPN1, CCDC137, PAK4, TAF6, REEP4, ZNF598, ZYX,
KLF16, ACOT7, VARS1, PLEKHN1, SHKBP1, SYDE1, RELL2, MEN1, ZDHHC8, KLHL17, C11orf68, TSC22D4, PLOD3, TELO2, AKT1S1, SIRT6, PRPF19, HMGA1, SMPD4, NDOR1, PPP1R18, SLC75A1, COLGALT1, SART1, CANT1,
SRM, SSBP4, PRKCSH, ZNF628, MYPOP, HPDL, C1QTNF12, SCAMP4, POLD1, CHTF18, BCL2L12, ARF1, TRAF2, RPLP1, CHERP, RUMY3, FOSL1, RPS2, RNH1, MIF, MBOAT7, LMF2, BTBD2, MED25, TRIM28,
SCAF1, PDLIM4, TICAM1, HSPB1, SNRPB, SCRIB, COL6A2, ERF, RBM42, ASPHD1, SH3GL1, UBA1, COL6A1, ORAI1, UBE2S, TMEM240, ZNF865, DNAAF5, RALY, SPATC1L, PPP6R1, RPL8, TRMT61A, SDF4, ARPC1B,
NUDC, CCDC86, HK1, WDR5, LMNB2, AC112497.1, CTB-50L17.10, TMUB1, REXO4, PKMYT1, GNB2, CHMP1A, PPP5C, VAV2, UBE2J2, UBALD1, ARFGAP1, MAP1S, DOHH, PIAS3, P4HB, IL12A, AC243687.1, CDCA4, HDGF,
ZNF319, TACC3, PDAP1, RAD51, PLEK2, C1orf159, TGFB1I1, SHISA5, WRAP53, B3GNT8, SLC16A3, IRAK1, NUF2, FSCN1, ARHGAP39, RELA, SGTA, RANGAP1, EIF5A, ZC3H3, PELP1, NACC1, RFNG, CDCA8, NOC4L,
CKAP4, ANPEP, CDC42EP1, SNAPC4, C17orf100, PPDPF, SH2D5, CAD, LRFN4, RTL8C, RRS1, ANKRD34A, UBE2I, ZNF579, CLMB, PFKP, MYBBP1A, POFUT2, GAPDH, GNA11, MOSPD3, IKBKG, MPG, ERCC2, PRAF2,
SKA3, SLC45A1, TEDC2, SOX12, CKAP2L, PAICS, MTFR2, TRIP13, NTMT1, KCNS1, TGFB1, LY6E, PRR22, ENTREP3, CFL1, SLC39A13, RAD54L, FBRS, CDC20, HGS, MOGS, ZNRF2P1, MLLT1, DNLZ, PRKAR1B,
KCTD17, BAG6, STEAP1B, RIN1, PLCB3, PAXX, TRIP6, WIZ, PUF60, LIMK1, MAP2K2, F12, CORO1B, SNX8, DYNC2I2, GIPC1, NLGN2, MFSD2B, MEIS3P2, BCAR1, ATP5IF1, EIF4H, TEKTIP1, RUMY2, PROB1,
MTA1, CKS2, NELFB, CENPA, NOC2L, TMEM79, EFHD2, WDR1, DNMT1, EMP3, SLC35F2, RABEP2, CDR2L, CSK, CFAP184, POC1A, GPR3, FOXL2, HSPBP1, CBARP, CAPN15, EBNA1BP2, RHOT2, RNPS1, ETV2,
TMEM214, PDIA3, TSPAN4, SHCBP1, RP4-583P15.15, PCOLCE, DBN1, HMGA1P1, CDC25A, PBK, PLP2, TMEM171, HM13, PLK1, HMG20B, GALK1, MELK, CARD9, SGSH, GPAA1, ITPKA, MYDGF, NICOL1, SPATA2, BAIAP2L2,
FKBP11, CDC37, DVL1, BCKDK, PIMREG, CDCA7, LIME1, LRRC59, ELAVL1, MAMSTR, MRPL12, CACTIN, RBM10, AURKA, GPRIN1, HNRNPA0, KIAA2013, PIP5K1C, AGRN, COMT, GNB3, THAP10, BUB1, FZR1, RAB11B
